Regulator: AIRE (autoimmune regulator)
Species: Homo sapiens
Database: RegNetwork

Targets (3):
- AIRE (autoimmune regulator)
- CHRNA1 (cholinergic receptor nicotinic alpha 1 subunit)
- CREBBP (CREB binding lysine acetyltransferase)
